Term: bone marrow (part 2 of 3)
Species: Sus scrofa
Database: TISSUES (Jensen lab), experiments channel; confidence from 1 to 5
Description: The soft, fatty, vascular tissue that fills most bone cavities and is the source of red blood cells and many white blood cells.
Identifier: BTO:0000141
Parent terms: part of skeletal system
Aspect: BrendaTissueOBO

Genes annotated directly: confidence 0, Array, continued:
PSIP1, PSMA3, PSMA5, PSMB7, PSMC2, PSMC6, PSMD10, PSMD3, PSMD6, PSMD8, PSMD9, PSME2, PSMG4, PSTPIP1, PTCD3, PTCH1, PTCHD1, PTCRA, PTGER3, PTGFRN, PTGR1, PTH2, PTH2R, PTK2B, PTOV1,
PTPN18, PTPN21, PTPN22, PTPN5, PTPN7, PTPN9, PTPRG, PTPRJ, PTPRU, PTPRZ1, PTRH1, PTRH2, PTTG1, PTX3, PUF60, PUS3, PVRIG, PWP1, PWP2, PWWP3A, PXDC1, PXDN, PYGB, PYM1, PYROXD1,
PYROXD2, QPCT, QPCTL, QRFP, QRFPR, QSOX1, R3HCC1L, RAB11FIP1, RAB13, RAB19, RAB20, RAB22A, RAB26, RAB29, RAB2A, RAB35, RAB36, RAB37, RAB38, RAB3B, RAB3IP, RAB44, RAB4B, RAB9A, RABAC1,
RABGAP1L, RABGEF1, RABGGTA, RABIF, RABL6, RAD17, RAD18, RAD51, RAD51AP1, RAD51B, RAD54B, RAF1, RAI2, RALA, RALGPS1, RALGPS2, RAMP1, RANBP17, RANBP3L, RANBP6, RAP1GAP, RAP1GDS1, RAP2C, RAPGEF4, RAPGEF5,
RARA, RARS1, RARS2, RASGEF1A, RASGRP3, RASGRP4, RASIP1, RASL10A, RASL11B, RASSF1, RASSF4, RASSF5, RASSF6, RBKS, RBM10, RBM14, RBM17, RBM18, RBM19, RBM22, RBM23, RBM41, RBM42, RBM44, RBM4B,
RBM7, RBP7, RBPMS, RBPMS2, RCAN2, RCBTB1, RCBTB2, RCC1L, RCCD1, RCHY1, RCL1, RCN2, RDH11, RDH14, RDH5, RECK, RECQL, REG4, REL, RELCH, RELL1, REM1, REM2, RENBP, REPIN1,
REPS2, RERG, RETNLB, REXO1, RFC1, RFC2, RFC4, RFC5, RFK, RFLNB, RFTN1, RFXANK, RGP1, RGR, RGS1, RGS17, RGS18, RGS4, RGS6, RHBDD1, RHBDD3, RHBDF1, RHBDF2, RHEB, RHOA,
RHOD, RHOT1, RHOU, RHPN2, RIDA, RILPL2, RIMBP2, RIMKLA, RIMKLB, RIMS1, RIMS2, RIMS4, RIPK1, RIPK2, RIPK3, RIPK4, RIPOR1, RIPOR2, RIPPLY1, RITA1, RLF, RLN2, RMC1, RMDN3, RMP64,
RNASEK, RNF114, RNF115, RNF121, RNF122, RNF135, RNF139, RNF141, RNF144B, RNF151, RNF152, RNF157, RNF167, RNF181, RNF182, RNF20, RNF214, RNF217, RNF222, RNF26, RNF40, RNF44, RNF5, RNF7, RNLS,
RNPEPL1, ROBO2, ROBO4, ROGDI, ROR1, RORB, RP1L1, RPA1, RPA3, RPAP1, RPAP3, RPF2, RPL10L, RPL17-C18orf32, RPL22, RPL26L1, RPL27, RPL3, RPL35, RPL38, RPP25L, RPP30, RPP38, RPRD1A, RPS11,
RPS15, RPS19, RPS6KA5, RPTOR, RPUSD1, RPUSD3, RRAGC, RRH, RRM2B, RRN3, RRP9, RSAD1, RSL1D1, RSRC1, RTF2, RTN4IP1, RTN4RL1, RTP3, RTRAF, RUFY3, RUFY4, RUMY1, RUSC1, RWDD1, RWDD2A,
RWDD4, RXFP1, RXRG, RXYLT1, S100A10, S100A14, S100A2, S100A6, S100PBP, SAE1, SAG, SALL2, SAMD14, SAMD5, SAMSN1, SAP30L, SARNP, SART3, SASH3, SATB1, SAV1, SAXO6, SBDS, SBF1, SBSN,
SBSPON, SC5D, SCAF1, SCAMP5, SCAND1, SCARA5, SCARF2, SCCPDH, SCFD1, SCIMP, SCIN, SCLT1, SCML2, SCML4, SCN2A, SCN2B, SCN3A, SCN5A, SCN7A, SCN9A, SCNN1A, SCNN1D, SCO2, SCRN1, SCRN2,
SCRN3, SCRT1, SCUBE1, SCUBE3, SDC1, SDCCAG8, SDF2, SDF2L1, SDS, SDSL, SEC11C, SEC14L1, SEC14L5, SEC16B, SEC22A, SEC23B, SEC31B, SEC61B, SEC61G, SECISBP2, SEL1L3, SELENBP1, SELENOM, SELENOT, SEMA3B,
SEMA3G, SEMA4A, SEMA4F, SEMA4G, SEMA6A, SEMA6C, SEPHS1, SEPTIN1, SEPTIN2, SERAC1, SERINC2, SERPINA3-2, SERPINA5, SERPINB5, SERPINB8, SERPIND1, SERPINE3, SERPINI2, SERTAD1, SESN2, SETD1B, SETD9, SETDB1, SETDB2, SEZ6L,
SF3B4, SFI1, SFMBT1, SFRP2, SFRP5, SFSWAP, SFT2D2, SFT2D3, SFTA2, SFTPB, SFTPC, SFXN3, SFXN4, SGCG, SGCZ, SGF29, SGK3, SGMS1, SGO2, SGPP2, SGSM1, SGSM2, SGTB, SH2B1, SH2D3C,
SH2D4B, SH2D6, SH2D7, SH3BGR, SH3BGRL2, SH3BP5, SH3GL2, SH3GL3, SH3GLB2, SH3TC1, SH3TC2, SHARPIN, SHE, SHISA2, SHISA5, SHISAL1, SHOX2, SHPRH, SHROOM2, SIDT1, SIGLEC15, SIK1, SIKE1, SIM1, SIM2,
SIN3A, SIRPB2, SIRT5, SIRT7, SIX1, SIX2, SKA3, SKIC8, SKIL, SKOR2, SLA, SLA-DMB, SLA2, SLAIN1, SLAMF6, SLAMF7, SLC10A2, SLC12A1, SLC12A9, SLC13A1, SLC13A4, SLC14A1, SLC15A1, SLC16A1, SLC16A12,
SLC16A13, SLC16A6, SLC16A7, SLC16A9, SLC17A5, SLC19A2, SLC1A1, SLC1A7, SLC20A2, SLC22A15, SLC22A16, SLC22A3, SLC22A6, SLC24A1, SLC24A2, SLC24A3, SLC24A4, SLC24A5, SLC25A13, SLC25A16, SLC25A17, SLC25A21, SLC25A24, SLC25A25, SLC25A26,
SLC25A27, SLC25A28, SLC25A32, SLC25A34, SLC25A38, SLC25A40, SLC25A47, SLC25A53, SLC26A5, SLC26A6, SLC26A7, SLC27A3, SLC28A1, SLC28A2, SLC28A3, SLC29A3, SLC29A4, SLC2A5, SLC2A7, SLC30A10, SLC30A4, SLC33A1, SLC35A2, SLC35B1, SLC35B3,
SLC35D3, SLC35E4, SLC35F1, SLC35F2, SLC35F3, SLC35F4, SLC35F6, SLC35H1, SLC36A1, SLC37A1, SLC38A10, SLC39A1, SLC39A11, SLC3A1, SLC44A4, SLC44A5, SLC45A1, SLC45A2, SLC45A4, SLC46A3, SLC47A2, SLC49A3, SLC4A10, SLC4A3, SLC4A7,
SLC52A2, SLC5A2, SLC5A4, SLC5A6, SLC5A7, SLC5A8, SLC60A2, SLC61A1, SLC66A1, SLC66A2, SLC66A3, SLC68A1, SLC6A14, SLC6A6, SLC75A1, SLC7A1, SLC7A14, SLC7A2, SLC8A2, SLC9A6, SLC9A9, SLCO1C1, SLCO2A1, SLCO2B1, SLCO5A1,
SLFNL1, SLIT3, SLITRK5, SLITRK6, SLPI, SLTM, SLU7, SLX4, SMAD3, SMAD6, SMAP1, SMARCA1, SMARCC2, SMARCD2, SMC1A, SMC2, SMC6, SMG5, SMG6, SMIM8, SMN1, SMO, SMPD1, SMPDL3A, SMPDL3B,
SMS, SMTNL2, SMUG1, SMURF1, SMYD5, SNAP29, SNAPC1, SNAPC3, SNCA, SNF8, SNPH, SNRNP200, SNRNP27, SNRNP48, SNRPA1, SNRPC, SNRPD2, SNRPD3, SNRPE, SNTB2, SNX11, SNX14, SNX18, SNX2, SNX20,
SNX25, SNX31, SOAT1, SOCS4, SOCS5, SOCS7, SOD2, SOFU1, SOHLH1, SORBS1, SORBS3, SORCS2, SORCS3, SORL1, SOST, SOWAHB, SOX11, SOX13, SOX21, SOX9, SP110, SP6, SP9, SPACA4, SPAG1,
SPAG16, SPAG8, SPART, SPATA13, SPATA17, SPATA18, SPATA20, SPATA25, SPATA2L, SPATA3, SPC25, SPDL1, SPG11, SPG21, SPHKAP, SPINT2, SPMI, SPNS1, SPNS3, SPOCK2, SPON1, SPOP, SPPL2A, SPRED2, SPRY2,
SPRY3, SPRYD4, SPRYD7, SPSB3, SPSB4, SPTLC1, SPTLC3, SRCIN1, SRD5A1, SRGAP1, SRP54, SRP68, SRPK3, SRRD, SRSF12, SRXN1, SS18L2, ssc-miR-155-3p, ssc-miR-17-5p, ssc-miR-19b, ssc-miR-708-5p, SSR4, SSRP1, SSTR1, SSX2IP,
ST3GAL5, ST6GAL2, ST6GALNAC4, ST6GALNAC5, ST6GALNAC6, ST8SIA2, STAB1, STAG1, STAG3, STAMBP, STAMBPL1, STARD10, STARD13, STARD7, STC2, STEAP1, STEAP4, STIM2, STIP1, STK10, STK24, STK25, STK26, STK3, STK32A,
STK32C, STK33, STK40, STMN2, STOML2, STON2, STRA8, STRADA, STRBP, STRN4, STS-2, STUB1, STX11, STX12, STX1A, STX3, STXBP1, STXBP6, STYK1, STYX, STYXL1, SUCLG2, SUDS3, SUGP2, SULF1,
SULF2, SULT4A1, SUMF2, SUMO3, SUN1, SUOX, SUPT6H, SUSD1, SUSD4, SV2B, SVEP1, SVOP, SYBU, SYCE1, SYCP2, SYK, SYMPK, SYN1, SYNC, SYNDIG1L, SYNE2, SYNGR3, SYNJ1, SYNJ2, SYNM,
SYT1, SYT13, SYT14, SYT16, SYT9, SYTL1, SYTL5, TAB1, TAC4, TACC2, TACC3, TACO1, TAF10, TAF11, TAF12, TAF1A, TAF1B, TAF4B, TAF5, TAF8, TAFA1, TAGAP, TAMALIN, TANC1, TANGO2,
TAPBPL, TAPT1, TARBP2, TARDBP, TATDN3, TBATA, TBC1D1, TBC1D10A, TBC1D12, TBC1D14, TBC1D15, TBC1D16, TBC1D17, TBC1D19, TBC1D22A, TBC1D22B, TBC1D2B, TBC1D30, TBC1D31, TBC1D32, TBC1D9, TBCE, TBCK, TBKBP1, TBPL1,
TBPL2, TBR1, TBX18, TBX19, TBX2, TBX20, TBX3, TBX4, TC2N, TCEA1, TCEAL1, TCEAL4, TCF15, TCF21, TCF23, TCF7L1, TCFL5, TCHP, TCP11L2, TCTN2, TCTN3, TDG, TDP2, TDRD1, TDRD3,
TDRKH, TEAD3, TEC, TECRL, TELO2, TENM3, TEP1, TERF1, TERF2IP, TES, TESK2, TESPA1, TEX10, TEX14, TEX2, TEX44, TEX9, TF-2, TFAM, TFCP2L1, TFE3, TFEB, TFEC, TFF2, TFIP11,
TFPI, TFPI2, TFPT, TFR2, TGDS, TGFB1, TGFBR3, TGS1, THAP11, THAP12, THAP3, THAP4, THAP5, THAP7, THBD, THG1L, THNSL2, THOC6, THOC7, THUMPD2, THUMPD3, TIAM1, TIFA, TIMD4, TIMM21,
TIMM22, TIMM29, TIMM8B, TIPE3, TIPIN, TIPRL, TJAP1, TJP2, TLCD3A, TLCD3B, TLDC2, TLE3, TLK2, TLL1, TLL2, TLN2, TLNRD1, TLR10, TM2D3, TM4SF19, TMA7, TMC1, TMC3, TMCC1, TMCO1,
TMED4, TMED5, TMEM100, TMEM102, TMEM106B, TMEM109, TMEM114, TMEM115, TMEM116, TMEM117, TMEM120B, TMEM126B, TMEM127, TMEM128, TMEM129, TMEM132B, TMEM138, TMEM139, TMEM140, TMEM145, TMEM151A, TMEM151B, TMEM158, TMEM160, TMEM165,
TMEM168, TMEM170A, TMEM176A, TMEM176B, TMEM177, TMEM178A, TMEM183A, TMEM184B, TMEM184C, TMEM200A, TMEM201, TMEM203, TMEM204, TMEM212, TMEM213, TMEM222, TMEM229B, TMEM230, TMEM236, TMEM243, TMEM245, TMEM25, TMEM255B, TMEM26, TMEM260,
TMEM266, TMEM268, TMEM270, TMEM35A, TMEM39A, TMEM40, TMEM42, TMEM43, TMEM44, TMEM45B, TMEM51, TMEM52, TMEM62, TMEM65, TMEM67, TMEM79, TMEM86B, TMLHE, TMOD2, TMPRSS11D, TMPRSS6, TMTC4, TMUB2, TNFAIP8, TNFRSF17,
TNFRSF19, TNFRSF1A, TNFRSF4, TNFSF11, TNFSF12, TNFSF15, TNIP1, TNIP3, TNK2, TNN, TNNT2, TNPO2, TNS2, TNXB, TOM1L1, TOMM20L, TOMM7, TOPAZ1, TOPORS, TOR1AIP2, TOR2A, TOR4A, TOX, TOX3, TP53,
TP53BP2, TP53I13, TP53RK, TP63, TPM4, TPPP3, TPRG1, TPST2, TRABD, TRAF2, TRAF3, TRAF3IP2, TRAF3IP3, TRAF4, TRAF5, TRAF7, TRAFD1, TRAIP, TRAP1, TRAPPC11, TRAPPC12, TRAPPC13, TRAPPC14, TRAPPC2B, TRAPPC2L,
TRAT1, TREH, TREM2, TREX2, TRHDE, TRIB3, TRIM10, TRIM13, TRIM14, TRIM15, TRIM21, TRIM25, TRIM26, TRIM27, TRIM3, TRIM35, TRIM39, TRIM41, TRIM44, TRIM55, TRIM62, TRIM63, TRIM65, TRIM68, TRIM7,
TRIM9, TRIO, TRIT1, TRMT10C, TRMT11, TRMT13, TRMT2A, TRMT2B, TRMT9B, TRNAU1AP, TRNT1, TRPC3, TRPM6, TRPM8, TRPV5, TRUB2, TSC2, TSFM, TSHZ1, TSNAX, TSPAN11, TSPAN12, TSPAN13, TSPAN2, TSPAN7,
TSPAN9, TSPO2, TSR3, TSTD2, TTBK2, TTC1, TTC14, TTC22, TTC23, TTC24, TTC39A, TTC39B, TTC39C, TTC4, TTC5, TTC6, TTC7A, TTC9B, TTF2, TTI1, TTI2, TTK, TTL, TTLL12, TTLL3,
TTLL7, TTPAL, TTR, TTYH2, TUB, TUBB1, TUBB2B, TUBGCP2, TUBGCP3, TUBGCP4, TUBGCP5, TUFM, TUSC1, TVP23C, TWF1, TXLNG, TXNL1, TXNRD2, TXNRD3, U2AF1L4, UACA, UAP1, UBA6, UBASH3A, UBE2B,
UBE2O, UBE2QL1, UBE3A, UBL7, UBN1, UBQLN3, UBQLN4, UBR3, UBTF, UBXN2A, UBXN8, UCP3, UFC1, UFM1, UFSP2, UGDH, UGGT2, UHRF1, UHRF2, UIMC1, ULK2, UNC119, UNC50, UNC5A, UNC5D,
UNC80, UNCX, UNKL, UOX, UPB1, UPF2, UPK2, UPRT, UQCRFS1, URB2, URM1, USF2, USH1G, USP1, USP10, USP12, USP18, USP19, USP21, USP28, USP35, USP36, USP37, USP38, USP47,
USP53, USP6NL, UTF1, UTP11, UTP14A, UTP18, UTP20, UTP25, UTP3, VAMP1, VAMP2, VANGL1, VARS2, VASH2, VAT1L, VAV3, VCF1, VCPIP1, VDAC1, VEGFC, VENTX, VIL1, VILL, VIPAS39, VIPR1,
VIPR2, VIT, VLDLR, VMA12, VPREB1, VPS11, VPS13A, VPS13B, VPS26C, VPS33A, VPS35L, VPS37A, VPS37D, VPS41, VPS4A, VPS8, VRK2, VRK3, VSTM1, VSTM4, VTA1, VTI1B, VWA2, VWA5A, VWC2L,
WAP, WARS1, WASHC1, WASL, WBP2, WDCP, WDFY4, WDHD1, WDR11, WDR12, WDR13, WDR19, WDR25, WDR27, WDR3, WDR31, WDR35, WDR37, WDR38, WDR46, WDR48, WDR62, WDR75, WDR76, WDR89,
WDR90, WDR91, WDR97, WEE2, WFDC3, WFIKKN2, WHAMM, WHRN, WIPF3, WIPI2, WLS, WNK2, WNK3, WNT1, WNT2B, WNT4, WNT5B, WNT7A, WNT9B, WRAP53, WRAP73, WWC1, WWC2, XBP1, XCR1,
XKR4, XPNPEP3, XPOT, XRCC1, XRCC3, XRCC5, XRN2, XRRA1, XYLT1, YBX2, YDJC, YLPM1, YOD1, ZAN, ZBBX, ZBTB1, ZBTB18, ZBTB2, ZBTB26, ZBTB33, ZBTB35, ZBTB39, ZBTB6, ZBTB7B, ZBTB8A,
ZBTB8B, ZC2HC1A, ZC3H12B, ZC3H12C, ZC3H12D, ZC3H3, ZC3H4, ZC3H6, ZC3HC1, ZCCHC4, ZCRB1, ZDBF2, ZDHHC14, ZDHHC15, ZDHHC18, ZDHHC23, ZDHHC7, ZEB1, ZER1, ZFAND2A, ZFC3H1, ZFP1, ZFP30, ZFP92, ZFYVE26,
ZFYVE27, ZFYVE9, ZIC1, ZIC3, ZKSCAN4, ZKSCAN8, ZMAT1, ZMAT3, ZMAT4, ZMAT5, ZMPSTE24, ZMYM5, ZNF134, ZNF143, ZNF174, ZNF18, ZNF182, ZNF2, ZNF215, ZNF23, ZNF235, ZNF24, ZNF26, ZNF268, ZNF274,
ZNF276, ZNF280B, ZNF280C, ZNF281, ZNF287, ZNF318, ZNF326, ZNF335, ZNF365, ZNF366, ZNF385A, ZNF385B, ZNF423, ZNF428, ZNF436, ZNF438, ZNF445, ZNF45, ZNF451, ZNF462, ZNF467, ZNF48, ZNF512, ZNF518B, ZNF521,
ZNF536, ZNF541, ZNF572, ZNF582, ZNF606, ZNF622, ZNF629, ZNF641, ZNF648, ZNF655, ZNF664, ZNF671, ZNF674, ZNF687, ZNF689, ZNF697, ZNF7, ZNF703, ZNF711, ZNF740, ZNF75D, ZNF777, ZNF787, ZNF792, ZNF81,
ZNF839, ZNG1, ZPBP2, ZPR1, ZSCAN12, ZSWIM5, ZSWIM8, ZSWIM9, ZUP1, ZW10, ZWILCH, ZXDC, ZZZ3

Genes annotated directly: confidence 1, Array (3840):
ARL2, FOXO1, YPEL1, ALDH6A1, CRTAC1, ANTXR1, A0A287AX26_PIG, LOC100519506, DYNLL2, DCTN1, DKK2, NUP50, RNASEH2B, CHPT1, PARN, LOC100153719, NCBP2, DNAJC13, BRPF1, RAB6A, RPL7, CCDC39, VMA21, ARSL, P2RY13,
GUCY1A1, SDC3, ANAPC1, ssc-miR-2366, RETREG3, NR1D2, QTMAN, NEDD4L, SEC62, ACVR2B, APAF1, SUCLG1, LOC100153240, PLK1, AKAP11, LOC100521140, PIP4K2B, AGPAT5, FLT3, KANSL3, F1RYH2_PIG, EXOC5, ACSL4, HADH, CCDC6,
AKAP13, CYP2A19, MRTFB, ATF7, IPO11, ASB1, LOC110259104, OSCAR, PGM2L1, BANK1, EIF4A1, GAB2, GPR180, SPTA1, MYLK4, PTPRK, CCL5, LOC102162486, ITGA9, DOCK1, SH2B3, ADGRL2, RNF38, COQ6, LAMB2,
CCDC43, NIPBL, KLF3, ANKRD13A, TMEM175, TLE4, SEPTIN11, NIPSNAP3A, MTCH1, GOSR2, ANKRD16, NRDC, SH3BP5L, PLXNB3, KIDINS220, HPSE, GPR173, MRTFA, CPPED1, MECOM, SLC25A12, SLC41A2, SYT12, DECR1, ZMAT2,
SRSF1, ARL6IP5, ARL15, NCOA6, SNTB1, MCCC2, INVS, A0A286ZW56_PIG, RIGI, CLEC1B, ACP2, NDUFS2, PREB, LOC100624329, PTBP2, LOC100519710, PPIL2, ZDHHC2, NMT1, ZNF362, LOC100154042, TNNI1, CD8A, RBMS1, TBC1D5,
ALDH9A1, GRB2, USP13, PARP14, CD59, SCAMP2, CD48, DLG5, SP3, FMNL2, ALAS1, TRADD, TTYH3, AFTPH, F1RJS7_PIG, P3H2, ETFA, NNAT, PSMD12, HYCC1, ITGA1, SKIC2, SYF2, SMIM11, KMO,
PPP1R15A, RALGAPA1, WBP1, LOC100156995, RPRD2, FBXL4, KIAA0930, DOK5, SLC45A3, BECN1, KYNU, ELF1, ZFHX4, AASDH, GGCX, RBL2, MAPK14, ACVR2A, CLIP1, CLC, PSMB3, CEP164, AHSG, IRAK4, CD1D,
MEX3C, TRIM24, DHX15, MIR326, AOPEP, CLPTM1, RNASE1, KCNN3, RBM38, EMC4, KDELR1, ALCAM, SLC39A8, PLCH2, MAOA, NLRC5, RBBP7, CDK19, APEX1, TOMM22, BTBD7, TRIP11, RNF150, RPS6KC1, CALCOCO1,
TUT7, BMP4, GALNT2, LAMTOR3, PRKAA1, EPHA5, DMXL2, MIR130B, SLIT2, ADAMTS5, RABEP1, CPEB1, CDKN1B, CABIN1, LZTS1, I3LKY7_PIG, GAP43, FAM13A, SCAMP3, LATS1, TMEM70, PPP2R5A, EXOC7, SHTN1, CDK13,
IQCE, HNRNPC, MYB, HM13, SLC35E3, SLC2A11, KMT2C, C2orf88, PHLDA1, TMEM87A, PEDS1, SLC12A6, CWF19L1, LOC110258581, DDX1, MTPAP, SGMS2, IFT172, ABR, ERMAP, PLXNA4, LOC100525053, NCOR2, GNAI1, RYR2,
FBLN1, RIC1, NTRK3, XRN1, ZFYVE1, CHMP3, CBX5, ASAH1, PPP1R1A, ARHGEF16, LPGAT1, NAPA, MYOM1, PABPC1L, PDGFRA, OLFM1, LUC7L3, LOC100624086, STT3B, ZHX1, SPG7, ZNF207, AGO1, KCNMB1, MAP1LC3B,
SNORC, LAMTOR1, SPCS3, TRPC4, CCNG1, GRAMD1A, USP8, HYI, TMEM131L, WSB2, QDPR, MOB1B, TSPAN14, SIK3, EIF1B, NIBAN2, PABPC4, SBNO2, ZCCHC17, VPS29, KIF7, CENATAC, PUM3, TXNDC15, RANBP9,
CWF19L2, ACACA, HSD17B12, EGLN3, MEGF9, ADAM9, IGBP1, SLC10A7, UHMK1, CABLES1, USF3, MDM2, MADCAM1, ADD1, SEC24B, JADE2, AUP1, PDIA5, COPB2, CETN2, CHURC1, MRPS15, LOC100523913, TENM1, ISLR,
GCN1, ZDHHC20, CYP4A24, ATP5MF, ARL6IP1, COX6B1, HMGXB4, SEMA5A, RAPH1, SMNDC1, TNPO3, K7GRN6_PIG, SH3GLB1, INTS3, IRAG1, CTSA, AOC1, MFSD8, SLC9A1, WTAP, LOC102165149, UFL1, PDK1, CREB1, ZFP14,
AP5Z1, TMEM191C, NCL, CLCN3, VKORC1, C1orf131, ZBTB7C, WASHC5, EIF4E, RBM6, CZIB, MMS19, VPS53, SETD5, TRAM2, HSF4, CNNM3, TMEM255A, HECA, COL8A1, CPSF3, ELF4, STARD3, LOC100157581, MIEN1,
NUP205, PSMD14, NAP1L1, PCNX4, AQP5, PTPN4, ACP1, TAF9B, SLC22A17, USP34, TIPARP, FIP1L1, EYA3, TTLL1, TUBB4A, PTGES2, CLSTN1, TRAPPC6B, ABI3BP, BCAS3, LOC100737988, SMARCAD1, BZW1, SLC30A3, GP1BB,
INSIG1, LRIG1, NFIL3, PRRG1, DDHD1, ALG3, MAP4K3, LOC100522225, VAX1, DLGAP4, RCC2, SKP2, DCAF6, SBNO1, ERLIN2, NIF3L1, THOC1, DDIT3, LOC100512945, PRKCI, DYNLL1, BOD1L1, NOP53, PDE8A, UBE2C,
DNAJB2, KLF13, MAGI2, SSR3, SCN1B, PHKA1, ACER2, NRG3, GPSM3, ZBTB11, HADHA, RAPGEF1, EXOSC9, GTPBP1, TMEM144, EN2, KLHL9, ZNF292, NOL11, RNF19A, TMX1, RACGAP1, PYGO1, TLR9, PCIF1,
ZFYVE21, DIAPH2, F1S7L1_PIG, SMARCD1, DEF8, SDK1, FAXC, EPHX2, NPL, LOC100153366, ATP23, IL1B2, ORMDL2, VAPA, LOC100513346, SNX19, RAPGEF2, ALDH18A1, TRERF1, APOD, RHOB, MBIP, LOC102161654, SPOPL, SETBP1,
NEDD4, EPHA4, SERPINB10, NRXN2, SMC3, RUNX2, GRK3, F1RWE6_PIG, MICAL2, LY75, UST, LRRC58, LRATD2, KIF5B, CALCRL, MIR214, DOCK2, DENND1A, NOM1, NREP, IFNA1, VIRMA, ANKLE2, TM9SF4, MRPL17,
TRAPPC4, CYB5B, LOC100153205, RPL21, TSEN15, IL17RA, NPR1, TTC33, EDF1, APH1A, ARMH3, MID1, ERI2, STAC3, SCAF11, VTI1A, BTNL9, ANK2, TAF15, APCDD1L, ANKIB1, GGT5, CLNS1A, EPRS1, SAP30BP,
BCAT1, NAV3, TNKS2, SARS1, H2AZ1, LOC110255374, MCM4, ZNF609, NONO, HIC2, HPS3, THOC2, HOPX, OR51F2, ZNF618, ASH2L, DUSP12, MAL2, CEBPD, ATP6V1G2, GBF1, SF3B3, ANXA7, SPRED1, ANK1,
SYNGAP1, UNC13D, SRSF9, ADAMTS6, COL2A1, ZRANB1, CCNB2, NBEAL2, ZBTB16, F8, NXPE3, POFUT4, UBTD1, ssc-miR-30a-5p, PPP1R3C, CSF2RB, TATDN2, ALKBH5, LOC100154757, LAMA4, RING1, ULK1, GLB1L, NRM, ATG7,
EPHA7, UTP23, SETD7, LDB1, KCNIP2, FANK1, GPANK1, PRELP, VPS36, EXOSC10, ARHGAP35, SLC50A1, RALB, OGT, ZNF511, FBXO7, ENAH, FMR1, RXRB, CXCR4, SYNPO2, EWSR1, SGCA, WAC, LAMB1,
GSR, TADA2B, ATN1, NPEPPS, IFT46, ZFAND2B, UBXN7, DEPDC5, TMEM192, CUL7, PIK3C2B, CDC42BPA, EPB41L1, ESRRG, AGO2, SPOCK3, SH3RF1, STAT2, LAS1L, PAK1, MTDH, ELMO2, MPDU1, SLC6A17, PPARGC1A,
GPD1, SNAP91, F1RIK6_PIG, LXN, MPZL1, MST1R, TM4SF20, CBX3, ZNF384, LOC100736743, PCBP4, IL17RD, DENND1B, EXT1, LRPAP1, ZNF142, NKAPD1, ADGRG1, DPP6, CUEDC2, EIF1AY, LRCH3, CTDSP2, MADD, MARK4,
SLC39A9, KCMF1, IGF2R, SPPL3, CYP4F52, BMP2K, LAMC3, XPC, RBM8A, RANBP1, FAM13C, SLC41A1, INF2, STEAP3, ESM1, CYTIP, SSBP1, SSTR5, PRM1, FGFR1, LIAS, ITPK1, CCT2, FBXO40, VAMP3,
TRIB1, PDGFC, CNOT4, MLLT10, TAF4, MSMO1, HHEX, RELN, ENOPH1, LOC100521562, FURIN, MIR192, ZCCHC24, KREMEN1, PARG, UXS1, PPP2R1B, RTN4R, CSGALNACT2, DNASE1L1, NAV1, UCP2, FAM120A, OLR1, CTTNBP2NL,
SFMBT2, DCP1A, F1S0K0_PIG, XPNPEP1, VPS39, UROD, TPRA1, USP45, MICU1, MARCKS, INHA, FYB1, GFRA1, TXNRD1, ADAM8, FOXI2, TRUB1, MANEA, CHCHD2, LYPLA1, SCN4A, ZDHHC6, EZR, INPP4B, SARM1,
OFD1, LOC100512210, ADAMTS20, PSMC5, TCAF1, B4GALNT1, SERINC3, LOC100525476, LIX1L, RPL39, METTL16, SYNCRIP, AGTPBP1, HES7, CYRIA, KPNB1, PTPN12, KAT6B, UBAP2L, TERF2, EML4, ZMYM3, FAM117A, MED1, ZNF644,
KIAA1671, BNIP3, CD99L2, ZFAND5, AGPAT2, THY1, UMPS, CLCF1, DPY30, DLG1, BABAM1, LRRC39, WDR4, TGM3, SRPX, SRSF3, LRCH1, TP53INP2, NRIP1, RAB18, HNF4A, NTN1, HDAC7, FARSB, RBM48,
P2RY12, LAMA2-2, CHUK, ADGRG6, RPS6KA3, ASXL2, TAGLN2, ERG, MIR212, TFG, COX7C, KIF21B, PDSS2, GRAMD2A, UBXN2B, EEF1D, UGP2, ZNF70, SNAI2, MYO1E, CHIC1, SLC30A7, FGD1, SLC22A23, ZC3H7A,
CIDEB, LOC100524388, S1PR3, UGT1A6, MYNN, ARF6, PIK3R5, FOXQ1, RAB11FIP2, ARPC5L, FAM53B, C2orf73, FKBP5, MDGA2, FGR, NXT2, PANK4, SPRED3, MPHOSPH9, ANGEL1, SDC2, SPATS2, CD2, CDK6, PCDH19,
MSRB3, MED23, ATE1, UBR2, CLDN11, GHSR, CCT4, LOC100158167, CELF2, ZSWIM6, LOC100153913, RNF149, TNRC6B, ABCC9, MRPL49, GOLPH3L, PHKA2, EPHX1, LTA, PPP1R3D, ARHGDIB, HBS1L, SSH1, ADAP1, CDKN2B,
LGALS1, SRPRB, SP1, KALRN, WDR47, TFB1M, LOC100620277, SLC35G1, MYO18B, ANKH, CLU, POPDC3, TBXAS1, VPS4B, SMARCA5, ERFE, SLMAP, SMARCB1, C5orf51, TPPP, ALPK1, DNMBP, TCF7L2, SLC30A5, TLR8,
DUSP13B, MPDZ, TCP1, M6PR, RSRC2, RIC3, IL17B, CD79A, GALK2, DLGAP2, PRDM1, LOC100519473, SLC7A8, LRRFIP2, PCDH7, ZNRF3, SPAG9, MBD5, STBD1, SNW1, SORBS2, CLTC, ABCC5, CD9, CHI3L1,
POLR2G, NRF1, MAP3K9, LRP10, TRIM47, UBE2W, YWHAH, F1S6W1_PIG, CCN1, DLC1, FAM174B, TOP2B, PPM1F, MNDA, IDS, TUBG2, C8orf82, NIN, PRRX1, ADGRD1, ATP2B1, BBX, RAMP2, PRUNE2, BMPR1A,
SHISA9, NDUFA9, CDC27, GLIS3, MRPS21, ME1, RSPO3, HYCC2, ZDHHC9, PARP16, MPPE1, PARVB, DTD1, CLASP2, LPIN3, FAH, PSME4, POLR2A, FAM120C, UPTI, PGS1, EXOC6B, SNX29, PIGA, TASOR,
WT1, MMD, RBM26, DST, STX5, TPCN1, ZNF329, NEK9, TRAF1, KIAA1549, PIP5K1A, UGGT1, INPP5D, PRSS57, ACAA2, ZCCHC7, PPP4R2, TMEM185A, GHRHR, SLC4A4, FBXO8, WFDC2, SEMA3A, LTBP2, IQGAP1,
SPICE1, KIF2C, SREK1IP1, CDH22, MIR27A, AHNAK2, ACVR1B, BLNK, ABHD5, SAP18, ADGRE4, CAND1, MCM2, HELZ, GPAA1, PGAP1, ANKRD40, LOC100156766, NBL1, TSN, STAT5B, RNFT2, ACADL, AHI1, SEC24C,
NCBP1, ATP11C, MEA1, STIL, EBF3, DDX3X, ABCB10, PARK7, CNTLN, ASCC2, ZNF106, SUV39H1, PCDH17, ZBTB7A, DGKQ, NSD2, LRTM2, HMGA2, ACTR8, DTNBP1, NFS1, PA2G4, ANXA8, UQCRC1, FMO1,
SP4, PFAS, ZNF398, CSNK2A2, CLDN5, CHD8, TTC9C, PAN2, NLRP12, TM9SF2, ATRNL1, LSM6, GLS, SH3BP2, KCNE5, NELFCD, LUZP1, AFF2, SLC26A1, CSTA, A0A5G2QSM7_PIG, UBE2Z, YWHAG, ZGPAT, PHYHIPL,
BACE2, PDE4B, BSDC1, SNU13, PABPN1L, TMCC3, UPF3B, CPE, IDE, HIF1AN, LIMCH1, SERP1, BCL6B, SKAP2, C1QL4, EEF1AKMT3, MSL2, CREBBP, KCNJ2, OGDH, LIPM, STAM2, RINL, RGS5, MORC2,
GRIFIN, EHD1, RNF13, PDLIM3, COL4A6, ACY1, LOC110258722, BICRAL, TMEM154, PPP2R5C, VWA5B2, CEP85, ENTPD1, CYLD, BTBD3, COX7A2L, XK, SIPA1L1, SUZ12, CHMP4B, RASA2, POLD3, MRPL13, SLC9B2, KCNJ3,
AK2, WDR43, NAA25, NFKBIL1, F1RXG7_PIG, PFKL, SUPT4H1, ERBB4, PYURF, TP53BP1, UBE2H, ST3GAL3, SIDT2, SRSF4, VPS26A, FAM20B, LOC110260678, TG, TMED3, PRNP, HACL1, SGCD, LOC396787, MIR95, PPIB,
CAMK2G, FHL3, CUX2, SUN2, NCK1, TLR2, PRKAR2B, SMIM15, THSD7A, MESD, PIK3C2A, MLF2, COPS2, NAMPT, BCR, TGFB2, SUPT5H, ARHGAP31, BBLN, NCKAP1, PI4K2A, IFT52, CD58, DMPK, SLIRP,
C1QTNF1, OSTM1, CYRIB, LOC100623999, LOC102165849, NOVA2, USF1, ING4, SMAD4, DACT2, CCDC88C, ZNF507, DNAJB9, TENT5A, DIMT1, CELSR1, DNMT3B, CDKN2A, CERS5, CTPS2, LHFPL1, ITIH5, KIF1B, EHMT2, LANCL2,
CD302, JUP, LRRC47, ARFGEF3, A0A5G2RBJ3_PIG, RGS10, ENTPD4, VAMP7, PRND, SEMA3D, WDTC1, SSH3, ssc-miR-365-3p, RPP21, TPST1, CD3D, CCNH, NCOA4, EIF2B1, NRSN2, GDI2, CNOT9, FOXP3, DCTPP1, ANAPC4,
HSPE1, CYB561, NARS1, RASAL2, NFYB, MGST3, RHAG, LOC100155823, PTGFR, ACSL3, CMKLR1, A0A287B5Q2_PIG, SMAD9, ATOSA, BCKDK, NFE2, SCART1, MIR7-2, ZNF565, NKTR, CNOT7, NEDD1, UBE2J1, TPT1, LOC100621521,
LMNB2, ING2, CRHR1, RBMS2, SAMD4B, MGAT4A, LOC110255360, GMPPA, TNS1, GPBP1L1, DEDD, USO1, CDK9, SNX10, FAM135A, NFE2L1, ENTPD6, ABCA5, PUM1, TXN2, NCF1, PEMT, RCOR1, ERP29, LHB-2,
SETX, EDDM3B, TRIM33, ATAD2, FBXL19, SCN8A, POU6F1, PPP1R9A, CMPK1, FOXK2, THRB, LPP, MED9, WDR82, SMPD4, SPTAN1, GAK, ARMCX3, LAMTOR5, ERO1A, HACE1, RRM2, SLC25A44, LAPTM5, SLC25A1,
GUCA2B, PARP2, RUFY2, WDR7, GSPT1, CSPG4, RBM15, SLC38A6, WWTR1, DPEP1, LOC100513800, STAM, NGLY1, ATP6V0A2, DHX37, PRCP, OPTN, CCNL2, SERPINE2, KANSL1, FAM8A1, MED6, PRP4K, TRIAP1, ITPA,
ADAMTS13, ETFDH, NUMA1, EDNRB, BDP1, LIMD2, PNISR, RAI14, LOC106507488, DNAJB11, SMPX, RPL13A, LOC100736710, PDIA4, CPD, A0A5G2QG23_PIG, CREG1, ZBTB10, B4GALT5, LOC106504189, KDM7A, NEO1, LOC110259162, HIGD2A, NPTN,
FZD7, VTN, DHX35, GNPTAB, PARL, PAFAH1B2, PTGES, FUT8, UBE2D4, APOA4, ELOA, SLC9A8, ATP2B4, EPS8, DUSP10, TAFA3, SOD1, TMX4, ATP2B3, RAB27B, KLHL22, NELFE, UBR1, BUB3, CDC73,
ADH5, HERC1, TM6SF1, ADGRL3, CASTOR1, REEP3, COPS4, PPP2CB, C1orf53, HNRNPDL, PODXL, CLEC3B, CALCOCO2, F1S975_PIG, PPIG, OXCT1, IL4R, PARP1, ADCK5, CYC1, ARG2, CCDC149, MGMT, LOC100737265, MMP14,
UBE4A, LOC100518052, SACK1A, RYK, FEN1, MAP3K3, FYTTD1, TNFRSF12A, UBALD1, FPGS, EMX2, CABCOCO1, SYPL1, CCHCR1, CSF1, TRARG1, RAB3GAP1, CHAD, PEX19, NTRK2, LOC100523076, POGZ, NASP, ITGA4, CITED1,
CILK1, RPS2, CYTH2, COG7, COX7A1, SCYL2, OGA, GYPC, NUP85, HNRNPK, SCML1, RPL27A, TNRC6C, NOTCH4, PILRA, ABHD2, REEP1, GBA1, ABCG5, MGP, ARSA, NCAPG2, PPIL3, SLC2A10, GHR,
C1orf198, UBD, XIAP, FBXO9, TM4SF1, UBFD1, KDM4A, TOMM34, FRMD6, CHMP2B, LOC100512174, EPC2, SRBD1, ATXN3, ACE2, SRSF7, ZC3H15, TXN, ROBO1, PTTG1IP, ADGRA2, MIR503, CAPRIN1, SS18, P4HA1,
SLC38A12, KAT6A, PLA2R1, UQCC2, LMBR1, NEMP2, PANK3, DMP1, TOP1, FUT9, CMTM5, TMEM231, LOC100521688, ZZEF1, DEFB114, FNDC3A, LOC100524431, RHOBTB1, METTL25, GTF2I, AURKB, CAVIN4, RHOQ, CDK7, LOC100156119,
EMP3, SYNPO2L, ARHGAP32, TEK, DACH1, SOD3, GORASP1, RIOK3, ITGB5, GOLM1, AGO4, FAR2, FBP1, KCNJ8, IPO13, LIN7C, DMTF1, MYOZ2, USP3, ANKRD13C, FAM177B, BRK1, MTHFD1, SLC44A1, RAB11FIP4,
SFXN5, UCHL3, RC3H2, HEBP1, DDHD2, RAB3GAP2, PFKFB1, TMED8, PCCB, MCL1, USPL1, PKIA, A0A287BDP1_PIG, CTDNEP1, PJA2, PPP4R3A, PIGT, GATA3, C5orf24, ECI2, ZDHHC16, NDUFS4, WDR20, FBH1, VHL,
TMEM135, TMEM167B, PRELID3B, CALD1, CD209, BICC1, LOC100513868, RPRD1B, BOD1, MAZ, FNBP1, OR4K17, SLA-11, POPDC2, LOC100739499, FBXO11, GPRIN1, PLEKHF1, SOS1, CREB3L2, F5, HMGCS1, TAL1, CNOT11, MBD2,
BACH2, HCFC1R1, NUDT7, PRMT5, ATP6V1E1, DYNLT1, DCTN5, FBXW5, MTMR2, SLC25A37, TTC31, CDK18, HHATL, CHSY1, FRMD4A, RRAS, HERC2, PPWD1, SRSF6, LRRC73, COPZ1, DXO, CPNE1, HDDC3, HAS2,
GSTA4, PAFAH2, CRLF3, ATRN, IRAK2, DR1, SAR1A, LOC100515837, PAK6, FADS6, DPP4, MED12, AIFM2, CHCHD3, GALNS, DENR, LOC110257159, LRRFIP1, SMAD2, POLR3D, MAFF, ATP5PB, PDS5B, C1QTNF2, EIF2B5,
CCDC127, DPY19L3, B4GALT1, MIR210, LOC100155572, SCFD2, CDC5L, SORT1, EP300, ADGRL1, LRIG2, GANC, PLXND1, NOP58, GOSR1, TOR3A, ACADSB, ACSS1, LPAR4, SLC30A9, BFAR, NT5DC1, RALBP1, CLIC5, MIR505,
RBCK1, MAN1A1, PFKP, NDUFV2, OTOS, P2RY1, BAZ1B, PRKD1, ADGRF5, LOC100517900, MYO1D, ADCY6, PLAUR, RLIM, ADO, FHIP2A, KITLG, LOC100525729, TRAM1, GNA12, NAA50, RPLP1, P4HA3, CBFA2T2, TOMM20,
TUBA8, EFCAB7, ARID4A, MIR181A-1, UBE2A, HMOX1, RFX1, SPAG5, LHFPL4, FBXO32, TAX1BP1, LOC110255232, TMEM259, SLC49A4, PHF11, BLTP1, DIXDC1, CLK2, EGLN1, MYO5A, ATP5F1E, RRP15, FAP, ASB15, XKR6
